Organism: Mus musculus
Source: Mouse Genome Informatics, Mammalian Phenotype annotations of single-gene genotypes

Genes whose perturbation gives this phenotype (3):
- Adrm1 (adhesion regulating molecule 1 26S proteasome ubiquitin receptor): Adrm1<Gt(OST128063)Lex>/Adrm1<Gt(OST128063)Lex> PMID:21048919
- Cd247 (CD247 antigen): Cd247<tm1Lov>/Cd247<tm1Lov> PMID:7688481
- Lck (lck proto-oncogene, Src family tyrosine kinase): Lck<tm1Mak>/Lck<tm1Mak> PMID:8934569

Further genes annotated to more specific terms (85):
- Abl1 (Abl proto-oncogene 1, non-receptor tyrosine kinase)
- Aff1 (AF4/FMR2 family, member 1)
- Arid5b (AT-rich interaction domain 5B)
- Asxl1 (ASXL transcriptional regulator 1)
- Atm (ataxia telangiectasia mutated)
- Bcl10 (B cell leukemia/lymphoma 10)
- Cbl (Cbl proto-oncogene)
- Ccl21a (C-C motif chemokine ligand 21 (serine))
- Ccr7 (C-C motif chemokine receptor 7)
- Cdk6 (cyclin dependent kinase 6)
- Clec4a2 (C-type lectin domain family 4, member a2)
- Col10a1 (collagen, type X, alpha 1)
- Copa (coatomer protein complex subunit alpha)
- Crlf2 (cytokine receptor-like factor 2)
- Dclre1c (DNA cross-link repair 1C)
- Diaph1 (diaphanous related formin 1)
- Dicer1 (dicer 1, ribonuclease type III)
- Dnajc3 (DnaJ heat shock protein family (Hsp40) member C3)
- Dock10 (dedicator of cytokinesis 10)
- Dock2 (dedicator of cyto-kinesis 2)
- Dsg3 (desmoglein 3)
- Ebf1 (early B cell factor 1)
- Elk4 (ETS transcription factor ELK4)
- Fnip1 (folliculin interacting protein 1)
- Foxn1 (forkhead box N1)
- Gnai2 (G protein subunit alpha i2)
- Gpr174 (G protein-coupled receptor 174)
- H2-Ab1 (histocompatibility 2, class II antigen A, beta 1)
- Hax1 (HCLS1 associated X-1)
- Hivep2 (human immunodeficiency virus type I enhancer binding protein 2)
- Htra2 (HtrA serine peptidase 2)
- Ikzf1 (IKAROS family zinc finger 1)
- Il15ra (interleukin 15 receptor, alpha chain)
- Il2 (interleukin 2)
- Il2rg (interleukin 2 receptor, gamma chain)
- Il6st (interleukin 6 signal transducer)
- Il7 (interleukin 7)
- Itgb2 (integrin beta 2)
- Jak3 (Janus kinase 3)
- Klhl6 (kelch-like 6)
- Lag3 (lymphocyte-activation gene 3)
- Lcp2 (lymphocyte cytosolic protein 2)
- Ltbr (lymphotoxin B receptor)
- Mcl1 (myeloid cell leukemia sequence 1)
- Mdm4 (MDM4 regulator of p53)
- Myb (Myb proto-oncogene, transcription factor)
- Nfkb1 (nuclear factor of kappa light polypeptide gene enhancer in B cells 1, p105)
- Nfkbia (nuclear factor of kappa light polypeptide gene enhancer in B cells inhibitor, alpha)
- Nlrp1a (NLR family, pyrin domain containing 1A)
- Nos2 (nitric oxide synthase 2, inducible)
- Npy1r (neuropeptide Y receptor Y1)
- Pax5 (paired box 5)
- Pknox1 (Pbx/knotted 1 homeobox)
- Pnp (purine-nucleoside phosphorylase)
- Pole4 (polymerase (DNA-directed), epsilon 4 (p12 subunit))
- Ppp3cb (protein phosphatase 3, catalytic subunit, beta isoform)
- Prkdc (protein kinase, DNA activated, catalytic polypeptide)
- Ptcra (pre T cell antigen receptor alpha)
- Ptpn2 (protein tyrosine phosphatase, non-receptor type 2)
- Ptprc (protein tyrosine phosphatase receptor type C)
- Rasgrp1 (RAS guanyl releasing protein 1)
- Rfx5 (regulatory factor X, 5 (influences HLA class II expression))
- Rhoh (ras homolog family member H)
- Runx1 (runt related transcription factor 1)
- Sell (selectin, lymphocyte)
- Sesn1 (sestrin 1)
- Sgpl1 (sphingosine phosphate lyase 1)
- Spns2 (SPNS lysolipid transporter 2, sphingosine-1-phosphate)
- Stat1 (signal transducer and activator of transcription 1)
- Stat2 (signal transducer and activator of transcription 2)
- Sting1 (stimulator of interferon response cGAMP interactor 1)
- Stk4 (serine/threonine kinase 4)
- Tcf3 (transcription factor 3)
- Tcf7 (transcription factor 7, T cell specific)
- Tcra-J (T cell receptor alpha, joining region)
- Tcrb (T cell receptor beta chain)
- Themis (thymocyte selection associated)
- Tnfrsf9 (tumor necrosis factor receptor superfamily, member 9)
- Tnfsf13b (tumor necrosis factor (ligand) superfamily, member 13b)
- Tpp2 (tripeptidyl peptidase II)
- Twsg1 (twisted gastrulation BMP signaling modulator 1)
- Vav1 (vav guanine nucleotide exchange factor 1)
- Xrcc6 (X-ray repair cross complementing 6)
- Zeb1 (zinc finger E-box binding homeobox 1)
- Zfp335 (zinc finger protein 335)

Phenotype: abnormal single-positive T cell number
anomaly in the number of T cells bearing either CD4-positive or CD8-positive markers on their surface
Identifier: MP:0008081
Synonyms: abnormal single positive T cell number
Parent terms: is a abnormal effector T cell morphology
Child terms with annotated genes: increased single-positive T cell number (42); decreased single-positive T cell number (56)
